SLC1A1
Homo sapiens, Enrichr library BioPlex 2017

Set type: proteins that physically interact with the named protein or belong to its complex
Resource: http://bioplex.hms.harvard.edu/

Genes (26):
- APOOL (apolipoprotein O like)
- CC2D1A (coiled-coil and C2 domain containing 1A)
- CD320 (CD320 molecule)
- CHPT1 (choline phosphotransferase 1)
- CST6 (cystatin E/M)
- DNAJC19 (DnaJ heat shock protein family (Hsp40) member C19)
- EPHA4 (EPH receptor A4)
- FGFR1 (fibroblast growth factor receptor 1)
- FMC1 (formation of mitochondrial complex V assembly factor 1)
- GOLGA7 (golgin A7)
- HACD2 (3-hydroxyacyl-CoA dehydratase 2)
- INPPL1 (inositol polyphosphate phosphatase like 1)
- LGALS8 (galectin 8)
- MICU2 (mitochondrial calcium uptake 2)
- MPC2 (mitochondrial pyruvate carrier 2)
- NDFIP1 (Nedd4 family interacting protein 1)
- NRN1 (neuritin 1)
- NUMBL (NUMB like endocytic adaptor protein)
- ORMDL3 (ORMDL sphingolipid biosynthesis regulator 3)
- PXMP2 (peroxisomal membrane protein 2)
- RAB8A (RAB8A, member RAS oncogene family)
- SBSN (suprabasin)
- SLC25A17 (solute carrier family 25 member 17)
- SNX17 (sorting nexin 17)
- SNX3 (sorting nexin 3)
- TNFRSF10B (TNF receptor superfamily member 10b)
